synaptic vesicle lumen
Rattus norvegicus, Gene Ontology annotations

The volume enclosed by the synaptic vesicle membrane.

Identifier: GO:0034592
Parent terms: is a cytoplasmic vesicle lumen; part of synaptic vesicle
Aspect: cellular component
Evidence codes: IDA direct assay

Genes annotated directly (1):
- Penk (proenkephalin): is active in, IDA (part of pons) PMID:8847409
